Organism: Homo sapiens
Source: Orphanet rare diseases and associated genes

Associated genes (1):
- ALPL (alkaline phosphatase, biomineralization associated): disease-causing germline mutation(s) (loss of function), PMID:10737975 PMID:17916236 PMID:20301329

Disease: Infantile hypophosphatasia
A rare, severe, genetic form of hypophosphatasia (HPP) characterized by infantile rickets without elevated serum alkaline phosphatase (ALP) activity and a wide range of clinical manifestations due to hypomineralization.
Identifier: ORPHA:247651
Parent terms: is a Syndromic craniosynostosis; is a Hypophosphatasia; is a Rare disease with odontological manifestation
